H4C6 (Homo sapiens): relations recorded in curated interaction databases (part 2 of 3)

H4C6 interacts with HIRIP3 (BioGRID) [PMID 22863883, 30804502]; HJURP (IntAct/BioGRID) [PMID 19410544, 20080577, 21478274, 33961781]; HLA-A (BIND) [PMID 15688035]; HLTF (BioGRID) [PMID 27248496, 30804502]; HMBOX1 (BioGRID) [PMID 30804502]; HMG20A (BioGRID) [PMID 27248496, 30804502]; HMG20B (BioGRID) [PMID 30804502]; HMGA1 (IntAct/BioGRID) [PMID 30021884, 30804502, 35271311]; HMGA2 (BioGRID) [PMID 36835656]; HMGB1 (IntAct/BioGRID) [PMID 29721183, 30804502]; HMGB2 (BioGRID) [PMID 27248496]; HMGN1 (BIND/BioGRID) [PMID 15345777, 30804502]; HMGN2 (IntAct/BioGRID) [PMID 30021884, 30804502]; HMGN3 (BioGRID) [PMID 30804502]; HMGN4 (BioGRID) [PMID 30804502, 33961781]; HMGN5 (BioGRID) [PMID 30804502, 35271311]; HMGXB4 (BioGRID) [PMID 30804502]; HNRNPA0 (BioGRID) [PMID 27248496, 30804502]; HNRNPA1 (BioGRID) [PMID 30804502]; HNRNPA2B1 (BioGRID) [PMID 27248496, 30804502]; HNRNPA3 (IntAct/BioGRID) [PMID 24502978, 27248496, 30804502]; HNRNPAB (BioGRID) [PMID 27248496, 30804502]; HNRNPC (BioGRID) [PMID 27248496, 30804502]; HNRNPCL2 (IntAct) [PMID 24502978]; HNRNPD (BioGRID) [PMID 26318153, 27248496, 30804502].
H4C6 interacts with HNRNPDL (BioGRID) [PMID 30804502]; HNRNPF (BioGRID) [PMID 30804502]; HNRNPH1 (IntAct/BioGRID) [PMID 24502978, 30804502]; HNRNPH2 (BioGRID) [PMID 30804502]; HNRNPH3 (BioGRID) [PMID 30804502]; HNRNPK (BioGRID) [PMID 30804502]; HNRNPL (BioGRID) [PMID 30804502]; HNRNPM (BioGRID) [PMID 30804502]; HNRNPR (BioGRID) [PMID 30804502, 35831314]; HNRNPU (IntAct/BioGRID) [PMID 24502978, 30804502]; HNRNPUL1 (BioGRID) [PMID 27248496, 30804502]; HNRNPUL2-BSCL2 (BioGRID) [PMID 30804502]; HOMEZ (BioGRID) [PMID 30804502]; HOXA10 (BioGRID) [PMID 30804502]; HOXA11 (BioGRID) [PMID 30804502]; HOXA3 (BioGRID) [PMID 30804502]; HOXC10 (BIND/BioGRID) [PMID 15616580, 30804502]; HOXC11 (BioGRID) [PMID 30804502]; HOXC8 (BIND) [PMID 15616580]; HOXC9 (BioGRID) [PMID 30804502]; HOXD9 (BioGRID) [PMID 30804502]; HP1BP3 (BioGRID) [PMID 30804502]; HPF1 (BioGRID) [PMID 27067600]; HSF1 (BioGRID) [PMID 36339263]; HSP90B1 (BioGRID) [PMID 27248496].
H4C6 interacts with HSPA1A (BioGRID) [PMID 27248496, 30804502]; HSPA1B (BioGRID) [PMID 27248496, 30804502]; HSPA4L (BioGRID) [PMID 27248496]; HSPA5 (BioGRID) [PMID 30804502, 35831314, 36042349]; HSPA6 (BioGRID) [PMID 30804502]; HSPA7 (IntAct/BioGRID) [PMID 27248496, 30021884, 30804502]; HSPA8 (BioGRID) [PMID 27248496, 30804502, 32687490]; HSPA9 (BioGRID) [PMID 30804502]; HSPB1 (BioGRID) [PMID 30804502]; HSPD1 (BioGRID) [PMID 30804502]; HSPH1 (BioGRID) [PMID 22863883, 27248496]; HTATSF1 (BioGRID) [PMID 30804502]; HTT (IntAct) [PMID 32814053]; HULC (BioGRID) [PMID 32572027]; IARS1 (BioGRID) [PMID 27248496]; IFI16 (BioGRID) [PMID 30804502]; IFI6 (BIND) [PMID 15502823]; IFNAR1 (BIND) [PMID 15345777]; IFNGR2 (BIND) [PMID 15345777]; IGFBP3 (BioGRID) [PMID 30725116]; IGFBP6 (BIND) [PMID 15616580]; IGSF3 (IntAct/BioGRID) [PMID 30021884]; IK (BioGRID) [PMID 30804502]; IKBIP (BioGRID) [PMID 30804502]; IL10RB (BIND) [PMID 15345777].
H4C6 interacts with IL12B (IntAct) [PMID 21310195]; IL2 (IntAct) [PMID 23543754]; ILF2 (BioGRID) [PMID 30804502]; ILF3 (BioGRID) [PMID 30804502]; ILVBL (BioGRID) [PMID 30804502]; IMPDH2 (BioGRID) [PMID 34079125]; ING1 (BioGRID) [PMID 30804502]; ING2 (BioGRID) [PMID 30804502]; ING3 (BioGRID) [PMID 30804502]; ING4 (BioGRID) [PMID 30804502]; ING5 (BioGRID) [PMID 30804502]; INIP (BioGRID) [PMID 30804502]; INO80 (IntAct/BioGRID) [PMID 19014934, 27248496, 29643506, 30804502]; INO80B (IntAct) [PMID 29643506]; INO80B-WBP1 (BioGRID) [PMID 30804502]; INO80C (BioGRID) [PMID 30804502]; INO80D (BioGRID) [PMID 30804502]; INO80E (BioGRID) [PMID 30804502]; INTS1 (BioGRID) [PMID 27248496, 30804502]; INTS10 (BioGRID) [PMID 30804502]; INTS11 (BioGRID) [PMID 30804502]; INTS12 (BioGRID) [PMID 30804502]; INTS13 (BioGRID) [PMID 30804502]; INTS14 (BioGRID) [PMID 27248496, 30804502]; INTS2 (BioGRID) [PMID 30804502].
H4C6 interacts with INTS3 (BioGRID) [PMID 30804502]; INTS4 (BioGRID) [PMID 30804502]; INTS5 (BioGRID) [PMID 30804502]; INTS6 (BioGRID) [PMID 30804502]; INTS7 (BioGRID) [PMID 30804502]; INTS9 (BioGRID) [PMID 30804502]; IPO4 (IntAct/BioGRID) [PMID 28514442, 33961781, 35831314]; IPO5 (BioGRID) [PMID 27248496]; IPO8 (BIND) [PMID 15616580]; IPO9 (IntAct) [PMID 24463511]; IQANK1 (IntAct) [PMID 24502978]; ISG20L2 (BioGRID) [PMID 30804502]; ISY1 (BioGRID) [PMID 30804502]; ITFG1 (BioGRID) [PMID 25437307]; ITGA4 (BioGRID) [PMID 22623428]; ITPR3 (BIND/BioGRID) [PMID 15688035, 30804502]; ITSN1 (BIND) [PMID 15345777]; IVL (IntAct) [PMID 26763441]; IWS1 (BioGRID) [PMID 30804502]; JADE1 (BioGRID) [PMID 29382722]; JADE3 (BioGRID) [PMID 30804502]; JAZF1 (BioGRID) [PMID 30804502]; JDP2 (BioGRID) [PMID 30804502]; JMJD1C (BioGRID) [PMID 30804502]; JMJD4 (IntAct) [PMID 24360279].
H4C6 interacts with JMJD6 (BioGRID) [PMID 22863883, 29373688]; JPH2 (IntAct/BioGRID) [PMID 30021884]; JRKL (BioGRID) [PMID 30804502]; JUN (IntAct/BioGRID) [PMID 25609649, 30804502]; JUNB (BioGRID) [PMID 30804502]; JUND (BioGRID) [PMID 30804502]; KANSL1 (BioGRID) [PMID 30804502]; KANSL2 (BioGRID) [PMID 30804502]; KANSL3 (BioGRID) [PMID 30804502]; KARS1 (BioGRID) [PMID 30804502]; KAT14 (BioGRID) [PMID 19103755, 30804502, 30890647]; KAT2A (BioGRID) [PMID 8684459, 14752096, 16096645, 16287840, 18206973, 30804502]; KAT2B (BIND/BioGRID) [PMID 8684459, 10777601, 10891493, 10958685, 11163245, 11818576 and 11 more]; KAT5 (IntAct/BioGRID) [PMID 10966108, 15005629, 16287840, 16844118, 19783983, 20351180 and 8 more]; KAT6A (BioGRID) [PMID 11742995, 17925393, 23431171, 26625199, 30804502, 36180891]; KAT7 (BioGRID) [PMID 15963510, 19393168, 20129055, 26625199, 27248496, 29382722 and 1 more]; KAT8 (BioGRID) [PMID 16227571, 19766566, 23415232, 30804502]; KCNAB1 (BIND) [PMID 15688037]; KCNJ15 (BIND) [PMID 15345777]; KDM1A (BioGRID) [PMID 30804502, 34079125]; KDM1B (BioGRID) [PMID 30804502]; KDM2A (IntAct/BioGRID) [PMID 24981860, 30804502]; KDM2B (BioGRID) [PMID 30804502]; KDM4A (IntAct/BioGRID) [PMID 16415788, 17190600, 22373579]; KDM4B (IntAct) [PMID 22373579].
H4C6 interacts with KDM5A (BioGRID) [PMID 30804502]; KDM6A (BioGRID) [PMID 30804502]; KHDRBS1 (BioGRID) [PMID 30804502]; KIF11 (BioGRID) [PMID 27248496]; KIF14 (BioGRID) [PMID 31586073]; KIF18B (BioGRID) [PMID 27248496, 30804502]; KIF20A (BioGRID) [PMID 30804502, 31586073]; KIF22 (BioGRID) [PMID 30804502]; KIF23 (BioGRID) [PMID 30804502, 31586073]; KIF2C (BioGRID) [PMID 30804502]; KIF3A (IntAct) [PMID 30021884]; KIF4A (BioGRID) [PMID 27248496, 30804502]; KLF13 (BioGRID) [PMID 30804502]; KLF16 (BioGRID) [PMID 30804502]; KLF4 (BioGRID) [PMID 30804502]; KLF5 (BioGRID) [PMID 30804502]; KLHL20 (BioGRID) [PMID 33961781]; KMT2A (BioGRID) [PMID 16878130, 20452361, 27248496, 30804502]; KMT2B (BioGRID) [PMID 30804502]; KMT2C (BioGRID) [PMID 30604749, 30804502, 31127101]; KMT2D (BioGRID) [PMID 30604749, 30804502, 31127101]; KMT5A (IntAct/BioGRID) [PMID 12121615, 15933069, 15933070, 15964846, 18418072, 18512960 and 3 more]; KMT5B (BioGRID) [PMID 15145825]; KMT5C (BioGRID) [PMID 15145825]; KNOP1 (BioGRID) [PMID 30804502].
H4C6 interacts with KPNA2 (BioGRID) [PMID 30804502]; KPNA4 (IntAct) [PMID 22810585]; KPNA5 (IntAct) [PMID 22810585]; KPNB1 (BioGRID) [PMID 30804502]; KRR1 (BioGRID) [PMID 33961781]; KRT17 (BioGRID) [PMID 29859926]; KRT18 (BioGRID) [PMID 27248496, 30804502]; KRT19 (BioGRID) [PMID 27248496]; KRT6B (BIND) [PMID 15616580]; KRT8 (BIND/BioGRID) [PMID 15616580, 27248496]; KRTAP6-3 (BIND) [PMID 15345777]; KTN1 (BioGRID) [PMID 30804502]; L3MBTL1 (IntAct/BioGRID) [PMID 16415788, 17540172, 18026117]; L3MBTL2 (BioGRID) [PMID 20385135, 21596310, 24369422, 30804502]; L3MBTL3 (BioGRID) [PMID 30804502]; LAMA4 (BIND) [PMID 15688035]; LARP1B (IntAct/BioGRID) [PMID 30021884]; LARP7 (BioGRID) [PMID 26725010, 29845934]; LARS1 (BioGRID) [PMID 27248496]; LAS1L (BioGRID) [PMID 30804502]; LATS1 (BioGRID) [PMID 35941108]; LBR (BioGRID) [PMID 22052904, 30804502]; LCA5L (BIND) [PMID 15345777]; LCOR (BioGRID) [PMID 30804502]; LDLR (BioGRID) [PMID 30804502].
H4C6 interacts with LEMD2 (BioGRID) [PMID 30804502]; LEMD3 (BioGRID) [PMID 30804502]; LEO1 (BioGRID) [PMID 30804502]; LGALS9 (BioGRID) [PMID 31995728]; LIG3 (BioGRID) [PMID 27248496, 30804502]; LIN37 (IntAct/BioGRID) [PMID 17531812, 30804502]; LIN52 (BioGRID) [PMID 30804502]; LIN54 (IntAct/BioGRID) [PMID 17531812, 30804502]; LIN9 (BioGRID) [PMID 30804502]; LINC00479 (BIND) [PMID 15345777]; LLPH (BioGRID) [PMID 30804502]; LMNA (BioGRID) [PMID 25948554, 27248496, 30419336, 30804502]; LMNB1 (BioGRID) [PMID 30804502, 35271311]; LMNB2 (BioGRID) [PMID 30804502]; LMO3 (IntAct) [PMID 32814053]; LMO7 (BioGRID) [PMID 30804502]; LOXL2 (BioGRID) [PMID 31409639]; LRBA (BIND) [PMID 15616580]; LRIF1 (BioGRID) [PMID 30804502]; LRPPRC (IntAct/BioGRID) [PMID 24502978, 27248496]; LRRC59 (BioGRID) [PMID 30804502]; LRRK2 (IntAct) [PMID 31046837]; LRWD1 (BioGRID) [PMID 20850016, 27248496, 30804502]; LSM2 (BioGRID) [PMID 30804502]; LSM3 (BioGRID) [PMID 30804502].
H4C6 interacts with LSM4 (BioGRID) [PMID 30804502]; LSM5 (BioGRID) [PMID 30804502]; LSM6 (BioGRID) [PMID 30804502]; LSM7 (BioGRID) [PMID 30804502]; LTF (BIND) [PMID 15688037]; LUC7L (BioGRID) [PMID 30804502]; LUC7L2 (BioGRID) [PMID 30804502]; LUC7L3 (BioGRID) [PMID 30804502]; LUZP4 (BioGRID) [PMID 25662211]; LYAR (BioGRID) [PMID 30804502]; MACO1 (BioGRID) [PMID 30804502]; MACROH2A1 (BIND/IntAct/BioGRID) [PMID 16107708, 24502978, 25417162, 27248496, 33961781]; MACROH2A2 (BioGRID) [PMID 33961781]; MAFF (BioGRID) [PMID 30804502]; MAFG (BioGRID) [PMID 30804502]; MAFK (BioGRID) [PMID 30804502]; MAGOH (IntAct/BioGRID) [PMID 23084401]; MAGOHB (BioGRID) [PMID 30804502]; MAGT1 (BioGRID) [PMID 30804502]; MALAT1 (BioGRID) [PMID 28973437]; MANF (BIND) [PMID 15688037]; MAP1B (BioGRID) [PMID 27248496]; MAP3K1 (IntAct) [PMID 14743216]; MAP3K3 (IntAct) [PMID 14743216]; MAP3K7 (BIND/IntAct) [PMID 14743216, 15688035].
H4C6 interacts with MAP4K4 (BioGRID) [PMID 35271311]; MAP7 (BioGRID) [PMID 30804502]; MAP7D1 (BioGRID) [PMID 30804502]; MAP7D3 (BioGRID) [PMID 30804502]; MAPK1 (BioGRID) [PMID 19847302]; MAPK3 (BioGRID) [PMID 19847302]; MAPKAPK3 (BIND) [PMID 15688037]; MAPT (IntAct) [PMID 35063084]; MARS1 (BIND) [PMID 15616580]; MATR3 (BioGRID) [PMID 30804502]; MAU2 (BioGRID) [PMID 30804502]; MAX (BioGRID) [PMID 30804502]; MAZ (BioGRID) [PMID 30804502]; MBD1 (BioGRID) [PMID 30804502]; MBD2 (BioGRID) [PMID 30804502]; MBD3 (BioGRID) [PMID 30804502]; MBD4 (BioGRID) [PMID 30804502]; MBD5 (BioGRID) [PMID 36180891]; MBD6 (BioGRID) [PMID 36180891]; MBIP (BioGRID) [PMID 30804502]; MBTD1 (IntAct/BioGRID) [PMID 27153538, 30804502]; MCCC1 (BioGRID) [PMID 30804502]; MCCC2 (BioGRID) [PMID 30804502]; MCM10 (BioGRID) [PMID 35271311]; MCM2 (IntAct/DIP/BioGRID) [PMID 19862764, 25963833, 26167883, 27248496, 28514442, 33961781].
H4C6 interacts with MCM3 (IntAct/BioGRID) [PMID 19862764]; MCM4 (IntAct/BioGRID) [PMID 19862764, 27248496, 28514442, 33961781]; MCM5 (IntAct/BioGRID) [PMID 19862764, 25963833]; MCM6 (IntAct/BioGRID) [PMID 19862764, 27248496, 28514442, 33961781]; MCM7 (IntAct/BioGRID) [PMID 19862764, 27248496, 28514442, 33961781]; MCPH1 (BioGRID) [PMID 30804502]; MCRS1 (BioGRID) [PMID 30804502]; MDC1 (BioGRID) [PMID 27248496, 30804502]; MDFI (BIND) [PMID 15688035]; MDM2 (BIND) [PMID 15546622, 15616580]; MDN1 (BioGRID) [PMID 27248496, 30804502]; ME1 (BIND) [PMID 15688035]; MEAF6 (BioGRID) [PMID 30804502]; MECOM (BioGRID) [PMID 23858473, 30804502]; MECP2 (BioGRID) [PMID 21278419, 30804502]; MED1 (BioGRID) [PMID 27248496, 30804502]; MED10 (BioGRID) [PMID 30804502]; MED13 (BIND) [PMID 15616580]; MED17 (BioGRID) [PMID 30804502]; MED29 (BioGRID) [PMID 30804502]; MED4 (BioGRID) [PMID 30804502]; MED6 (BioGRID) [PMID 30804502]; MED9 (BioGRID) [PMID 30804502]; MEN1 (BioGRID) [PMID 14992727, 30804502]; MEPCE (BioGRID) [PMID 29845934].
H4C6 interacts with METAP2 (BIND) [PMID 15616580]; METTL1 (DIP) [PMID 26751069]; METTL14 (IntAct/BioGRID) [PMID 29507755]; METTL3 (IntAct/BioGRID) [PMID 29507755]; MFAP1 (BioGRID) [PMID 30804502]; MGA (BioGRID) [PMID 30804502]; MGMT (BIND/BioGRID) [PMID 15765097, 16226712]; MICALL2 (BioGRID) [PMID 36307841]; MIDEAS (BioGRID) [PMID 30804502]; MIER1 (BioGRID) [PMID 30804502]; MIF (BioGRID) [PMID 27248496]; MIS18A (BIND) [PMID 15345777]; MISP (BioGRID) [PMID 30804502]; MITF (BioGRID) [PMID 30804502]; MKI67 (BioGRID) [PMID 30804502]; MKRN2 (BIND) [PMID 15688037]; MLH1 (BIND) [PMID 15688037]; MLLT1 (BioGRID) [PMID 25921070, 30804502]; MLX (BioGRID) [PMID 30804502]; MLXIP (BioGRID) [PMID 30804502]; MLXIPL (BioGRID) [PMID 30804502]; MME (BIND) [PMID 15688037]; MMS22L (IntAct/BioGRID) [PMID 28514442, 33961781]; MNT (BioGRID) [PMID 30804502]; MOGS (BioGRID) [PMID 30804502].
H4C6 interacts with MORF4L1 (BioGRID) [PMID 30804502]; MORF4L2 (BioGRID) [PMID 30804502]; MPG (BioGRID) [PMID 30804502]; MPHOSPH8 (BioGRID) [PMID 30804502, 35831314]; MRE11 (BioGRID) [PMID 27248496, 30804502, 32966758]; MRGBP (BioGRID) [PMID 30804502]; MRPS14 (BioGRID) [PMID 33961781]; MSANTD3 (BioGRID) [PMID 30804502]; MSH2 (BioGRID) [PMID 30804502]; MSH3 (BioGRID) [PMID 27248496, 30804502]; MSL1 (BioGRID) [PMID 30804502]; MSL2 (BioGRID) [PMID 21726816, 30804502]; MSL3 (BioGRID) [PMID 16227571, 20943666, 30804502]; MTA1 (IntAct/BioGRID) [PMID 26028330, 30804502]; MTA2 (IntAct/BioGRID) [PMID 21983900, 27248496, 30804502]; MTDH (BioGRID) [PMID 30804502]; MTF1 (BioGRID) [PMID 28416769]; MTF2 (BioGRID) [PMID 30804502]; MTNAP1 (BioGRID) [PMID 30804502]; MTO1 (BIND) [PMID 15688035]; MTREX (BioGRID) [PMID 30804502]; MTUS1 (BIND) [PMID 15765097]; MUS81 (BioGRID) [PMID 30804502]; MVP (BioGRID) [PMID 33961781]; MXD4 (BioGRID) [PMID 30804502].
H4C6 interacts with MXI1 (BioGRID) [PMID 30804502]; MYB (BioGRID) [PMID 29954426]; MYBBP1A (BioGRID) [PMID 27248496, 30804502]; MYBL2 (BioGRID) [PMID 30804502]; MYC (BIND/IntAct/BioGRID) [PMID 15765097, 23079660, 29467282, 30804502, 35013218, 36424410]; MYCN (BioGRID) [PMID 35013218]; MYH10 (BioGRID) [PMID 27248496]; MYH8 (IntAct/BioGRID) [PMID 28514442]; MYH9 (BioGRID) [PMID 30804502]; MYL6 (BioGRID) [PMID 30804502]; MYLK (BIND) [PMID 15765097]; MYLK2 (IntAct/BioGRID) [PMID 31980649]; MYO1E (BioGRID) [PMID 35271311]; MYPOP (BioGRID) [PMID 30804502]; NAA40 (IntAct/DIP/BioGRID) [PMID 25619998, 30804502, 33916271]; NAB2 (BIND) [PMID 15616580]; NAIF1 (BioGRID) [PMID 30804502]; NAP1L1 (IntAct/BioGRID) [PMID 24463511, 24502978, 27248496, 30902546]; NAP1L4 (BioGRID) [PMID 9325046, 27248496]; NAPSA (BioGRID) [PMID 30804502]; NASP (IntAct/BioGRID) [PMID 19862764, 20167597, 28514442, 29104064, 33961781, 34786730 and 1 more]; NAT10 (BioGRID) [PMID 30804502]; NBN (BioGRID) [PMID 30804502]; NCAM2 (BIND) [PMID 15345777]; NCAPD3 (BioGRID) [PMID 30804502].
H4C6 interacts with NCAPH (BioGRID) [PMID 27248496]; NCAPH2 (BioGRID) [PMID 30804502]; NCBP2 (IntAct/BioGRID) [PMID 30804502, 32960270]; NCBP2AS2 (BioGRID) [PMID 30804502]; NCBP3 (IntAct/BioGRID) [PMID 32960270, 34079125]; NCK1 (BioGRID) [PMID 35271311]; NCL (BioGRID) [PMID 30804502, 35831314]; NCLN (BioGRID) [PMID 30804502]; NCOA2 (BioGRID) [PMID 14747462]; NCOA3 (BioGRID) [PMID 11163245, 14747462]; NCOA4 (BIND) [PMID 15870692]; NCOA5 (BioGRID) [PMID 30804502]; NCOA6 (BioGRID) [PMID 30804502]; NCOR1 (BioGRID) [PMID 15832170, 30804502]; NCOR2 (BIND/BioGRID) [PMID 12840002, 15616580, 15832170, 30804502]; NDC1 (BioGRID) [PMID 30804502]; NDN (BioGRID) [PMID 32529326]; NDUFA5 (BioGRID) [PMID 30804502]; NDUFB10 (BioGRID) [PMID 30804502]; NDUFS6 (BioGRID) [PMID 30804502]; NDUFS8 (BioGRID) [PMID 30804502]; NEB (IntAct/BioGRID) [PMID 30021884]; NECAP1 (BioGRID) [PMID 35271311]; NEK1 (BIND) [PMID 15616580]; NEK2 (BioGRID) [PMID 29863498].
H4C6 interacts with NEMP1 (BioGRID) [PMID 30804502]; NFE2L2 (BioGRID) [PMID 30804502]; NFIA (BioGRID) [PMID 30804502]; NFIB (BioGRID) [PMID 30804502]; NFIC (BioGRID) [PMID 30804502]; NFIL3 (BioGRID) [PMID 30804502]; NFIX (BioGRID) [PMID 30804502]; NFKB1 (IntAct) [PMID 25609649]; NFKBIL1 (BioGRID) [PMID 30804502]; NFRKB (BioGRID) [PMID 30804502]; NFX1 (BioGRID) [PMID 17267499]; NFXL1 (BioGRID) [PMID 30804502]; NGDN (BioGRID) [PMID 30804502]; NHP2 (BioGRID) [PMID 30804502]; NIFK (BioGRID) [PMID 30804502]; NINL (BioGRID) [PMID 28718761]; NIP7 (BioGRID) [PMID 30804502]; NIPBL (BioGRID) [PMID 30804502]; NKRF (BioGRID) [PMID 30804502]; NKTR (BioGRID) [PMID 30804502]; NKX2-1 (BioGRID) [PMID 28192407]; NLGN1 (IntAct) [PMID 24502978]; NME2 (BioGRID) [PMID 27248496]; NOC2L (BioGRID) [PMID 16322561, 30804502]; NOL10 (BioGRID) [PMID 30804502].
H4C6 interacts with NOL11 (BioGRID) [PMID 30804502]; NOL7 (BioGRID) [PMID 30804502]; NOL8 (BioGRID) [PMID 30804502]; NOL9 (BioGRID) [PMID 30804502]; NOLC1 (IntAct/BioGRID) [PMID 24502978, 30804502]; NOM1 (BioGRID) [PMID 30804502]; NONO (BioGRID) [PMID 30804502]; NOP10 (BioGRID) [PMID 30804502]; NOP16 (BioGRID) [PMID 30804502]; NOP2 (BioGRID) [PMID 30804502]; NOP56 (BioGRID) [PMID 27248496, 30804502]; NOP58 (BioGRID) [PMID 27248496, 30804502]; NOP9 (BioGRID) [PMID 30804502]; NPAT (IntAct/BioGRID) [PMID 28514442, 33961781]; NPM1 (IntAct/BioGRID) [PMID 16107701, 19862764, 20080577, 24502978, 29104064, 30804502 and 2 more]; NPM3 (BioGRID) [PMID 30804502]; NR2C2 (BioGRID) [PMID 30463901, 30804502]; NR2F1 (BioGRID) [PMID 30804502]; NR3C1 (BioGRID) [PMID 35124280]; NR4A1 (BioGRID) [PMID 30804502]; NRIP1 (BIND) [PMID 15345777]; NSD1 (BioGRID) [PMID 21806967, 24412544, 25494638, 30804502]; NSD2 (BioGRID) [PMID 25494638, 30804502, 31248990]; NSD3 (BioGRID) [PMID 25494638, 30804502]; NSUN5P2 (IntAct) [PMID 24502978].
H4C6 interacts with NTHL1 (BioGRID) [PMID 30804502]; NTRK1 (BIND/BioGRID) [PMID 15870692, 25921289]; NTS (BIND) [PMID 15616580]; NUCKS1 (BioGRID) [PMID 35271311]; NUDCD2 (BioGRID) [PMID 32665550]; NUDT21 (BioGRID) [PMID 30804502]; NUMA1 (BioGRID) [PMID 27248496, 30804502, 35271311]; NUP107 (BioGRID) [PMID 30804502]; NUP133 (BioGRID) [PMID 30804502]; NUP153 (BioGRID) [PMID 27248496, 30804502]; NUP188 (BioGRID) [PMID 30804502]; NUP205 (IntAct) [PMID 24502978]; NUP214 (BioGRID) [PMID 30804502]; NUP43 (BioGRID) [PMID 30804502, 37689310]; NUP50 (BioGRID) [PMID 30804502]; NUP62 (BioGRID) [PMID 30804502]; NUP88 (BioGRID) [PMID 30804502]; NUP93 (BioGRID) [PMID 30804502]; NUP98 (BioGRID) [PMID 30804502]; NUPR1 (BioGRID) [PMID 32780723]; NUSAP1 (BioGRID) [PMID 30804502]; NXF1 (BioGRID) [PMID 30804502]; OBSL1 (BioGRID) [PMID 24711643]; OGT (BioGRID) [PMID 30804502]; ONECUT2 (BioGRID) [PMID 30804502].
H4C6 interacts with ORC1 (IntAct/BioGRID) [PMID 22398447, 30804502, 31160578, 34581668]; ORC2 (BioGRID) [PMID 20850016, 30804502]; ORC3 (BioGRID) [PMID 20850016, 27248496, 30804502]; ORC4 (BioGRID) [PMID 20850016]; ORC5 (BioGRID) [PMID 20850016, 30804502]; OSBP (BioGRID) [PMID 22863883]; OSBPL3 (BioGRID) [PMID 30804502]; OSTM1 (BIND) [PMID 15688035]; OTX1 (BioGRID) [PMID 30804502]; OVOL2 (BioGRID) [PMID 35896951]; PABPC1 (BioGRID) [PMID 35831314]; PABPC4 (BioGRID) [PMID 27248496]; PABPN1 (BioGRID) [PMID 30804502]; PADI4 (BIND) [PMID 15345777]; PAF1 (BioGRID) [PMID 30804502]; PAGE5 (BioGRID) [PMID 33961781]; PAGR1 (BioGRID) [PMID 30804502]; PAK1 (BIND/BioGRID) [PMID 15864311]; PAK2 (BioGRID) [PMID 21724829]; PALB2 (BioGRID) [PMID 30804502, 32041954]; PAM16 (BioGRID) [PMID 30804502]; PAN2 (BioGRID) [PMID 23398456]; PARP1 (IntAct/BioGRID) [PMID 19470756, 20525793, 24463511, 27248496, 30804502, 33961781 and 2 more]; PARP10 (BIND/BioGRID) [PMID 15674325]; PARP2 (BioGRID) [PMID 27248496, 30804502, 33961781].
H4C6 interacts with PATZ1 (BioGRID) [PMID 30804502]; PAX6 (BioGRID) [PMID 30804502]; PAXBP1 (BIND/BioGRID) [PMID 15345777, 30804502]; PAXIP1 (BioGRID) [PMID 30804502]; PBK (BIND) [PMID 15765097]; PBRM1 (BioGRID) [PMID 20368734, 27248496, 30804502]; PC (BioGRID) [PMID 30804502]; PCBP1 (BioGRID) [PMID 30804502]; PCBP2 (BioGRID) [PMID 30804502]; PCCA (BioGRID) [PMID 30804502]; PCGF1 (BioGRID) [PMID 30804502]; PCGF6 (BioGRID) [PMID 30804502]; PCNA (DIP/BioGRID) [PMID 26751069, 27248496]; PDCD11 (BioGRID) [PMID 30804502]; PDE10A (BIND) [PMID 15688035]; PDGFC (BIND) [PMID 15616580]; PDS5A (BioGRID) [PMID 27248496, 30804502]; PDS5B (BioGRID) [PMID 27248496]; PELP1 (BioGRID) [PMID 15456770, 30804502]; PENK (BIND) [PMID 15765097]; PES1 (BioGRID) [PMID 27248496]; PEX11B (BioGRID) [PMID 30804502]; PFDN5 (BIND) [PMID 15616580]; PGAM5 (BioGRID) [PMID 30804502]; PGR (BIND) [PMID 15019994].
H4C6 interacts with PHB1 (BioGRID) [PMID 27025967, 30804502]; PHC2 (BioGRID) [PMID 30804502]; PHC3 (BioGRID) [PMID 30804502]; PHF1 (BioGRID) [PMID 29846670]; PHF12 (BioGRID) [PMID 30804502]; PHF14 (BioGRID) [PMID 27248496, 30804502]; PHF2 (BioGRID) [PMID 30804502]; PHF20 (IntAct/BioGRID) [PMID 16415788, 22449972, 30804502]; PHF20L1 (IntAct) [PMID 16415788]; PHF21A (BioGRID) [PMID 30804502]; PHF3 (BioGRID) [PMID 30804502]; PHF5A (BioGRID) [PMID 30804502]; PHF6 (BioGRID) [PMID 27248496]; PHF8 (BioGRID) [PMID 20622853, 30804502]; PHGDH (BioGRID) [PMID 36147463]; PHIP (BioGRID) [PMID 29089422]; PHRF1 (BioGRID) [PMID 30804502]; PIGR (BioGRID) [PMID 34638806]; PIH1D1 (BioGRID) [PMID 28515276]; PINK1 (BioGRID) [PMID 31300519]; PITX1 (BioGRID) [PMID 30804502]; PKD2 (BIND) [PMID 15616580]; PKP3 (BioGRID) [PMID 30804502]; PLEKHA4 (BioGRID) [PMID 31091453]; PLRG1 (BioGRID) [PMID 27248496, 30804502].
H4C6 interacts with PML (BioGRID) [PMID 17239008]; PNISR (BioGRID) [PMID 30804502]; PNKP (BioGRID) [PMID 27248496, 30804502]; PNN (BioGRID) [PMID 30804502]; POGZ (BioGRID) [PMID 27248496, 30804502]; POLA1 (BioGRID) [PMID 30104407]; POLB (BioGRID) [PMID 30804502]; POLDIP3 (BioGRID) [PMID 27248496, 30804502]; POLE3 (BioGRID) [PMID 30804502]; POLR1A (BioGRID) [PMID 27248496]; POLR1C (BioGRID) [PMID 30804502]; POLR1E (BioGRID) [PMID 30804502]; POLR1G (BioGRID) [PMID 30804502]; POLR2A (BioGRID) [PMID 30804502, 35831314]; POLR2B (BioGRID) [PMID 30804502]; POLR2C (BioGRID) [PMID 30804502]; POLR2D (BioGRID) [PMID 30804502, 35271311]; POLR2E (BioGRID) [PMID 30804502]; POLR2F (BioGRID) [PMID 30804502]; POLR2H (BioGRID) [PMID 30804502]; POLR2I (BioGRID) [PMID 30804502]; POLR2K (BioGRID) [PMID 30804502]; POLR2L (BioGRID) [PMID 30804502]; POLR3E (BioGRID) [PMID 30804502]; POM121C (BioGRID) [PMID 30804502].
H4C6 interacts with POP1 (BioGRID) [PMID 27248496, 30804502]; POPDC2 (BIND) [PMID 15688037]; POT1 (BioGRID) [PMID 30804502]; PPAN (BioGRID) [PMID 27248496]; PPHLN1 (BioGRID) [PMID 30804502]; PPIG (BioGRID) [PMID 30804502]; PPIH (BioGRID) [PMID 30804502]; PPIL4 (IntAct) [PMID 30021884]; PPM1G (BioGRID) [PMID 22863883]; PPM1H (IntAct) [PMID 31663853]; PPP1CA (BioGRID) [PMID 30804502]; PPP1CB (BioGRID) [PMID 27248496, 30804502]; PPP1CC (BioGRID) [PMID 30344098, 30804502]; PPP1R10 (BioGRID) [PMID 30804502]; PPP2R1A (BioGRID) [PMID 27248496, 30804502]; PPTC7 (BioGRID) [PMID 33961781]; PQBP1 (BioGRID) [PMID 30804502]; PRAME (IntAct/BioGRID) [PMID 23460923]; PRC1 (BioGRID) [PMID 30804502, 31586073]; PRDM11 (BioGRID) [PMID 30804502]; PRDM13 (IntAct/BioGRID) [PMID 24981860]; PRDM2 (BIND/BioGRID) [PMID 15765097, 30804502]; PRDX3 (BioGRID) [PMID 27248496]; PREB (BioGRID) [PMID 30804502]; PRICKLE4 (BIND) [PMID 15688035].
H4C6 interacts with PRKAB2 (IntAct) [PMID 24625528]; PRKACB (BioGRID) [PMID 34244791]; PRKAR2A (BioGRID) [PMID 27248496]; PRKCA (IntAct) [PMID 32814053]; PRKCB (IntAct/BioGRID) [PMID 31980649]; PRKDC (IntAct/BioGRID) [PMID 24463511, 24502978, 27248496, 30804502]; PRKN (BioGRID) [PMID 24244333, 32929329, 35256949, 35509820]; PRMT1 (IntAct/DIP/BioGRID) [PMID 11387442, 12704081, 15911693, 17043108, 17264152, 17426288 and 5 more]; PRMT3 (BioGRID) [PMID 22863883]; PRMT5 (IntAct/DIP/BioGRID) [PMID 14559996, 15485929, 15670829, 18404153, 20951943, 23071334 and 4 more]; PRMT6 (BioGRID) [PMID 18079182, 23349634]; PRMT7 (BioGRID) [PMID 17048991]; PRMT8 (BioGRID) [PMID 16051612, 17925405]; PRP4K (BioGRID) [PMID 27248496, 30804502]; PRPF19 (BioGRID) [PMID 30804502]; PRPF3 (BioGRID) [PMID 27248496, 30804502]; PRPF31 (BioGRID) [PMID 27248496, 30804502]; PRPF38A (BioGRID) [PMID 30804502]; PRPF4 (BioGRID) [PMID 30804502]; PRPF40A (BioGRID) [PMID 30804502]; PRPF6 (BioGRID) [PMID 27248496, 30804502]; PRPF8 (BioGRID) [PMID 28515276, 30804502]; PRR12 (BioGRID) [PMID 30804502]; PRSS21 (BioGRID) [PMID 30804502]; PSCA (BIND) [PMID 15765097].
H4C6 interacts with PSIP1 (BioGRID) [PMID 30804502]; PSME4 (IntAct/BioGRID) [PMID 23706739, 32447347]; PSMG1 (BIND) [PMID 15345777]; PTBP1 (BioGRID) [PMID 30804502]; PTCD3 (BioGRID) [PMID 35831314]; PTPN13 (BIND) [PMID 15616580]; PTPN6 (BioGRID) [PMID 35938192]; PTPRF (IntAct/BioGRID) [PMID 30021884]; PTPRG (BIND) [PMID 15688037]; PTRH2 (BioGRID) [PMID 30804502]; PURA (BioGRID) [PMID 27248496]; PURB (BioGRID) [PMID 27248496]; PVT1 (BIND) [PMID 15765097]; PWP2 (IntAct) [PMID 24502978]; PWWP2A (BioGRID) [PMID 30804502]; PXK (BIND) [PMID 15688037]; PXN (BIND) [PMID 15163412]; PYHIN1 (IntAct/BioGRID) [PMID 25665578]; QARS1 (BioGRID) [PMID 27248496]; QSER1 (BioGRID) [PMID 30804502]; RAB1A (IntAct) [PMID 24502978]; RAB3B (BioGRID) [PMID 34079125]; RABL3 (BioGRID) [PMID 30804502]; RACGAP1 (BioGRID) [PMID 27248496, 30804502]; RACK1 (BioGRID) [PMID 20410295].
H4C6 interacts with RAD18 (BioGRID) [PMID 30804502, 31076518]; RAD21 (BioGRID) [PMID 22145905, 27248496, 30804502]; RAD23A (BioGRID) [PMID 32209475]; RAD23B (BioGRID) [PMID 27248496, 30804502]; RAD50 (BioGRID) [PMID 30804502]; RAD51B (BIND/IntAct) [PMID 14595808]; RAE1 (BioGRID) [PMID 30804502]; RAG1 (BioGRID) [PMID 20122409]; RAI1 (BioGRID) [PMID 27248496, 30804502]; RALBP1 (IntAct/BioGRID) [PMID 31980649]; RALY (IntAct/BioGRID) [PMID 24502978, 30804502]; RALYL (IntAct) [PMID 24502978]; RAN (IntAct/BioGRID) [PMID 30021884, 30804502]; RANBP2 (BioGRID) [PMID 27248496, 30804502]; RANGAP1 (BioGRID) [PMID 27248496, 30804502]; RAPGEF2 (BioGRID) [PMID 25332235]; RARA (BioGRID) [PMID 16107701, 20080577, 29104064, 30804502, 34079125, 35831314]; RARB (BIND) [PMID 15688037]; RASAL1 (BIND) [PMID 15616580]; RAVER1 (BioGRID) [PMID 30804502]; RB1 (IntAct/BioGRID) [PMID 19249677]; RBBP4 (BIND/IntAct/BioGRID) [PMID 8858152, 9427644, 12628926, 19862764, 23178455, 24920672 and 7 more]; RBBP5 (BioGRID) [PMID 27248496, 30804502]; RBBP6 (BioGRID) [PMID 30804502]; RBBP7 (IntAct/DIP/BioGRID) [PMID 9427644, 18571423, 19862764, 20953179, 28514442, 29104064 and 2 more].
H4C6 interacts with RBBP8 (BioGRID) [PMID 31636387]; RBFOX2 (BioGRID) [PMID 30804502]; RBM10 (BioGRID) [PMID 27248496, 30804502]; RBM14 (BioGRID) [PMID 30804502]; RBM15 (BioGRID) [PMID 30804502]; RBM15B (BioGRID) [PMID 30804502]; RBM17 (BioGRID) [PMID 30804502]; RBM22 (BioGRID) [PMID 30804502]; RBM25 (BioGRID) [PMID 30804502]; RBM27 (BioGRID) [PMID 30804502]; RBM28 (BioGRID) [PMID 30804502]; RBM3 (BioGRID) [PMID 30804502]; RBM39 (BioGRID) [PMID 28302793, 30804502]; RBM4 (BioGRID) [PMID 30804502]; RBM42 (BioGRID) [PMID 30804502]; RBM45 (IntAct/BioGRID) [PMID 26979993]; RBM5 (BioGRID) [PMID 30804502]; RBM7 (BioGRID) [PMID 30804502]; RBM8A (BioGRID) [PMID 30804502]; RBMS3 (BIND) [PMID 15688037]; RBMX (BioGRID) [PMID 30804502]; RBMX2 (BioGRID) [PMID 30804502]; RBPJ (BioGRID) [PMID 30804502]; RBSN (BIND) [PMID 15688037]; RBX1 (BioGRID) [PMID 22863883, 30349055, 30804502].
H4C6 interacts with RC3H1 (BioGRID) [PMID 30209976]; RC3H2 (BioGRID) [PMID 30209976]; RCC1 (IntAct/BioGRID) [PMID 20347844, 30021884, 30804502]; RCC2 (BioGRID) [PMID 30804502]; RCHY1 (BioGRID) [PMID 34091597]; RCOR1 (BioGRID) [PMID 30804502]; RCOR3 (BioGRID) [PMID 30804502]; RECQL4 (BioGRID) [PMID 29229926]; RECQL5 (BioGRID) [PMID 30804502]; REEP4 (BioGRID) [PMID 30804502]; REEP5 (BioGRID) [PMID 34079125]; REST (BioGRID) [PMID 27976729, 30804502]; RFC1 (BIND/BioGRID) [PMID 15616580, 27248496, 30804502]; RFC2 (BioGRID) [PMID 27248496, 30804502]; RFC3 (BioGRID) [PMID 27248496, 30804502]; RFC4 (BioGRID) [PMID 27248496, 30804502]; RFC5 (BioGRID) [PMID 27248496, 30804502]; RFWD3 (BioGRID) [PMID 30804502]; RFX5 (BioGRID) [PMID 30804502]; RFX7 (BioGRID) [PMID 30804502]; RFXANK (BioGRID) [PMID 30804502]; RFXAP (BioGRID) [PMID 30804502]; RGPD3 (BioGRID) [PMID 30804502]; RIC1 (IntAct) [PMID 24502978]; RIF1 (BioGRID) [PMID 27248496, 30804502].